Organism: Homo sapiens
Source: Probes & Drugs

Targets (4):
- ALDH1A1 (aldehyde dehydrogenase 1 family member A1): biochemical pActivity 4.4
- LMNA (lamin A/C): biochemical pActivity 8.35
- PTPN11 (protein tyrosine phosphatase non-receptor type 11): biochemical pActivity 4.95
- RORC (RAR related orphan receptor C): biochemical pActivity 4.45

Compound: PD226742
